# positive regulation of protein polymerization

Organism: Homo sapiens
Source: Gene Ontology annotations
Aspect: biological process
Evidence codes: IBA biological aspect of ancestor; IDA direct assay; IEA electronic annotation

Any process that activates or increases the frequency, rate or extent of the process of creating protein polymers.

Genes annotated directly (7):
- TTBK1 (tau tubulin kinase 1): involved in, IDA (has input MAPT; occurs in cerebral cortex) PMID:16923168
- TPPP3 (tubulin polymerization promoting protein family member 3): involved in, IBA
- FES (FES proto-oncogene, tyrosine kinase): involved in, IEA
- FER (FER tyrosine kinase): involved in, IEA
- TPPP (tubulin polymerization promoting protein): involved in, IDA PMID:15590652; IBA
- HSP90AA1 (heat shock protein 90 alpha family class A member 1): involved in, IDA (has input MAPT; part of neurofibrillary tangle assembly) PMID:19363271
- TPPP2 (tubulin polymerization promoting protein family member 2): involved in, IBA

Further genes annotated to more specific terms (73):
- AKAP9 (A-kinase anchoring protein 9)
- ALOX15 (arachidonate 15-lipoxygenase)
- AMBRA1 (autophagy and beclin 1 regulator 1)
- ANKRD53 (ankyrin repeat domain 53)
- ARF6 (ARF GTPase 6)
- ARL2 (ARF like GTPase 2)
- BAG4 (BAG cochaperone 4)
- BAIAP2 (BAR/IMD domain containing adaptor protein 2)
- BAIAP2L1 (BAR/IMD domain containing adaptor protein 2 like 1)
- BAIAP2L2 (BAR/IMD domain containing adaptor protein 2 like 2)
- BIN1 (bridging integrator 1)
- C15orf62 (chromosome 15 open reading frame 62)
- CARMIL1 (capping protein regulator and myosin 1 linker 1)
- CARMIL2 (capping protein regulator and myosin 1 linker 2)
- CAV3 (caveolin 3)
- CCL11 (C-C motif chemokine ligand 11)
- CCL21 (C-C motif chemokine ligand 21)
- CCL24 (C-C motif chemokine ligand 24)
- CCL26 (C-C motif chemokine ligand 26)
- CCR7 (C-C motif chemokine receptor 7)
- CDC42EP1 (CDC42 effector protein 1)
- CDC42EP2 (CDC42 effector protein 2)
- CDC42EP3 (CDC42 effector protein 3)
- CDC42EP4 (CDC42 effector protein 4)
- CDC42EP5 (CDC42 effector protein 5)
- CDK5R1 (cyclin dependent kinase 5 regulatory subunit 1)
- CDK5RAP2 (CDK5 regulatory subunit associated protein 2)
- CKAP5 (cytoskeleton associated protein 5)
- CLASP1 (cytoplasmic linker associated protein 1)
- CLIP1 (CAP-Gly domain containing linker protein 1)
- CRACD (capping protein inhibiting regulator of actin dynamics)
- CSF3 (colony stimulating factor 3)
- CTTN (cortactin)
- DCTN1 (dynactin subunit 1)
- DRG1 (developmentally regulated GTP binding protein 1)
- EVL (Enah/Vasp-like)
- FCHSD1 (FCH and double SH3 domains 1)
- FCHSD2 (FCH and double SH3 domains 2)
- GIT1 (GIT ArfGAP 1)
- HCK (HCK proto-oncogene, Src family tyrosine kinase)
- HSPA1A (heat shock protein family A (Hsp70) member 1A)
- HSPA1B (heat shock protein family A (Hsp70) member 1B)
- LMOD1 (leiomodin 1)
- LMOD2 (leiomodin 2)
- MAP1B (microtubule associated protein 1B)
- MAPRE1 (microtubule associated protein RP/EB family member 1)
- MAPT (microtubule associated protein tau)
- MECP2 (methyl-CpG binding protein 2)
- NAV3 (neuron navigator 3)
- NCK1 (NCK adaptor protein 1)
- NCK2 (NCK adaptor protein 2)
- NCKAP1 (NCK associated protein 1)
- NCKAP1L (NCK associated protein 1 like)
- NUMA1 (nuclear mitotic apparatus protein 1)
- OCLN (occludin)
- PAK1 (p21 (RAC1) activated kinase 1)
- PDE4DIP (phosphodiesterase 4D interacting protein)
- PFN1 (profilin 1)
- PFN2 (profilin 2)
- PINK1 (PTEN induced kinase 1)
- PRKCE (protein kinase C epsilon)
- PSRC1 (proline and serine rich coiled-coil 1)
- PTK2B (protein tyrosine kinase 2 beta)
- PYCARD (PYD and CARD domain containing)
- RPS3 (ribosomal protein S3)
- SKA1 (spindle and kinetochore associated complex subunit 1)
- SLAIN1 (SLAIN family member 1)
- SLAIN2 (SLAIN family member 2)
- SNX9 (sorting nexin 9)
- TENM1 (teneurin transmembrane protein 1)
- TOGARAM1 (TOG array regulator of axonemal microtubules 1)
- VASP (vasodilator stimulated phosphoprotein)
- WASHC2C (WASH complex subunit 2C)

Identifier: GO:0032273
Synonyms: up regulation of protein polymerization; up-regulation of protein polymerization; upregulation of protein polymerization
Parent terms: is a positive regulation of protein-containing complex assembly; is a regulation of protein polymerization
Regulates: positively regulates protein polymerization
Child terms with annotated genes: positive regulation of actin filament polymerization (43); positive regulation of microtubule polymerization (30); positive regulation of free ubiquitin chain polymerization (2)
